# abnormal perineural vascular plexus morphology

Organism: Mus musculus (genes given as human orthologs)
Source: Harmonizome dataset MPO Gene-Phenotype Associations
Set type: phenotype
Association: gene-phenotype associations from phenotyping studies of knockout mice
Measurement: association by various assays depending on phenotype

any structural anomaly of the capillary bed that initially surrounds the relative avascular brain and spinal cord; the perineural vascular plexus (PNVP) is the precursor to the blood brain barrier formed by angioblasts which migrate away from somites and is recruited to surround the neural tube in response to VEGF; vascularization of the brain and spinal cord occurs via angiogenesis as sprouting vessels from the PNVP invade the neuroepithelium and grow inward toward the ventricular lumen (Mammalian Phenotype Ontology, MP_0012732)

Genes (5):
FLT4 ZMIZ1 PIK3CA ADGRA2 ENG

Link: http://www.informatics.jax.org/searches/Phat.cgi?id=MP:0012732
